Organism: Homo sapiens
Source: Probes & Drugs

Targets (6):
- TRPM2 (transient receptor potential cation channel subfamily M member 2): cellular pActivity 4.0
- MBTA: biochemical pActivity 8.07
- IRP5: biochemical pActivity 7.99
- PCHD: biochemical pActivity 7.9
- PQSA: biochemical pActivity 7.06
- INHA (inhibin subunit alpha): biochemical pActivity 8.18

Compound: Salicyl-AMS
